Organism: Sus scrofa
Source: Gene Ontology annotations
Aspect: biological process
Evidence codes: IBA biological aspect of ancestor; IEA electronic annotation

Genes annotated directly (4):
- CYP2W1 (cytochrome P450 family 2 subfamily W member 1): involved in, IEA
- CYP26C1 (cytochrome P450 family 26 subfamily C member 1): involved in, IBA; IEA
- CYP26A1 (cytochrome P450 family 26 subfamily A member 1): involved in, IBA; IEA
- CYP26B1 (cytochrome P450 family 26 subfamily B member 1): involved in, IBA; IEA

GO term: retinoic acid catabolic process
The chemical reactions and pathways resulting in the breakdown of retinoic acid, one of the three components that makes up vitamin A.
Identifier: GO:0034653
Synonyms: retinoic acid breakdown; retinoic acid catabolism; retinoic acid degradation; vitamin A1 acid catabolic process
Parent terms: is a diterpenoid catabolic process; is a fat-soluble vitamin catabolic process; is a retinoic acid metabolic process; is a monocarboxylic acid catabolic process
